Organism: Candida albicans SC5314
Source: Gene Ontology annotations
Aspect: cellular component
Evidence codes: IBA biological aspect of ancestor

Genes annotated directly: part of, IBA (16):
CAALFM_C105230WA, CAALFM_C112820CA, CAALFM_C403040WA, CAALFM_C407060WA, CAALFM_C504990WA, CAALFM_C603210CA, CAALFM_CR02890CA, CAALFM_CR05550CA, RPB8, RPC10, RPC11, RPC19, RPC31, RPC40, RPC53, RPO26

GO term: RNA polymerase III complex
RNA polymerase III, one of three nuclear DNA-directed RNA polymerases found in all eukaryotes, is a multisubunit complex; typically it produces 5S rRNA, tRNAs and some of the small nuclear RNAs. Two large subunits comprise the most conserved portion including the catalytic site and share similarity with other eukaryotic and bacterial multisubunit RNA polymerases. The remainder of the complex is composed of smaller subunits (generally ten or more), some of which are also found in RNA polymerase I and others of which are also found in RNA polymerases I and II. Although the core is competent to mediate ribonucleic acid synthesis, it requires additional factors to select the appropriate template.
Identifier: GO:0005666
Synonyms: DNA-directed RNA polymerase III complex
Parent terms: is a DNA-directed RNA polymerase complex; is a nuclear protein-containing complex
